Organism: Rattus norvegicus
Source: Gene Ontology annotations
Aspect: biological process
Evidence codes: IEA electronic annotation; IMP mutant phenotype; ISO sequence orthology; ISS sequence or structural similarity

Genes annotated directly (4):
- Ccl12 (C-C motif chemokine ligand 12): involved in, IEA
- Eif2ak4 (eukaryotic translation initiation factor 2 alpha kinase 4): involved in, ISS; ISO
- Mir221 (microRNA 221): involved in, IMP (occurs in cardiac muscle cell) PMID:26206211
- Mir222 (microRNA 222): involved in, IMP (occurs in cardiac muscle cell) PMID:26206211

Genes annotated directly: involved in, ISO (8):
Apobec3, Ccnk, Ddx3x, Ltf, Ppp1r15a, Smc5, Vapa, Vapb

Genes annotated directly: involved in, IEA; ISO (4):
Prkn, Smc6, Zc3h12a, Znrd2

GO term: host-mediated suppression of viral genome replication
A process in which a host organism interferes with, inhibits or disrupts viral genome replication.
Identifier: GO:0044828
Synonyms: negative regulation by host of viral genome replication
Parent terms: is a host-mediated perturbation of viral process
Regulates: negatively regulates viral genome replication
